NFE2 (nuclear factor, erythroid 2)
Homo sapiens, ChEA3 tissue library, heart

Content: genes co-expressed with the factor in samples of this tissue

Co-expressed genes (300):
HBM, ALAS2, C1QL1, PHOSPHO1, GATA1, HBQ1, GP1BB, MT3, NT5M, TRIM10, GCK, POTEM, SCT, TULP1, KLF1, HBA1, PAXX, NT5C, MARCHF11, E2F1, HBG2, LRRC75B, PNCK, TSPO2, GP9,
LRFN4, MADCAM1, HBA2, ARHGAP4, CENPM, CLCNKB, OXER1, RP11-483E23.2, MRPL23, EBF4, H2AX, SCGB3A1, DDAH2, CRIP1, PRKAR1B, PRDM8, ADORA2A, CDKN2D, ECI1, HSPBP1, RHBDL1, SAMD1, MCRIP1, SHD, TBC1D3D,
RPL7AP33, RP5-1056L3.3, MOSPD3, SGTA, RHOT2, RPL18, CIB2, TRMU, UCK1, SHC2, HIGD2A, RPL35, PTTG1, NOSIP, TELO2, TGFB1I1, EPB42, TEDC1, PPP2R3B, ARHGAP33, PIN1, TRABD, MLST8, KLHDC3, RASD2,
SEMA5B, DNAL4, ADCK5, RGS12, PAGR1, PLEK2, SAP25, PTMS, MBD3, HSPB1, CETP, AGER, YJEFN3, MAP2K2, NOP53, ZACN, ADRA1D, TMC6, QRFPR, SCAND1, NAT14, AKAP8L, TAF6L, CT476828.21, CT476828.5,
ZBTB48, FBXO46, TEAD2, HSF1, PCSK5, RRAD, CORO6, FAM89B, COL20A1, RP11-29O13.1, SSBP4, N4BP3, CRACR2B, PTOV1, VPS28, SNTA1, RFXANK, TEDC2, RPS5, BACC1, DUSP5, PKDCC, DYNC2I2, CHKB, WDR18,
SGSM3, R3HDM4, ATG4D, MPND, CLN6, ELP5, TNFRSF13B, RP11-298I3.5, MYL7, UBALD1, PCED1A, HEXD, GBA2, YJU2B, PIGQ, ENDOG, HIC1, HMBS, PRRT2, TPRN, REX1BD, KCTD15, ATG4B, RALY, PMF1,
DTX3, LBH, LYSMD4, ZNF775, NLRP4, TFR2, E2F2, B4GALNT3, KPNA7, BAK1, LCN12, FAM131C, MATCAP1, DUS1L, AC009299.4, ANTKMT, ABHD17A, MRPL28, ID3, CDCA3, MVB12A, PPFIA3, FAM229A, RCCD1, NCAPH2,
TP53I13, DTYMK, FOXN4, UBE2T, DNAJC4, MIIP, INTS15, EXOC3L1, TMEM74B, NECAB3, PAK4, ZBTB17, PTDSS2, FAM110D, INPP5E, GYPA, BGLAP, ATP5F1D, RRP7BP, PRX, ADAM11, SIVA1, AC012314.1, AC012314.2, AC012314.3,
AC012314.4, AC012314.5, AC012314.6, PEMT, ZNF692, NT5C3B, MUS81, VPS37B, SPC24, CIAO3, POTEG, ENKD1, SLC25A39, CEND1, ZNF446, ATP5MC2, SLC2A4RG, LAMTOR4, TRAF2, PAQR4, GPR153, LST1, ZNF821, RSPH14, RTL8A,
ODAD4, FAM3A, KCNH3, RFNG, RPS2P5, CDIP1, MIB2, RNPS1, CXXC1, CHTF18, COMMD4, ZNF219, FANCE, CA14, MMP15, HRAS, SOX8, NT5DC2, FKBP8, BRAT1, TEKT2, SERTAD3, HSPB2, FASTK, OXLD1,
DDX11, SH2B1, POLDIP3, CNTROB, UBE2C, SLC67A1, CLEC2L, CTD-2369P2.12, RABL6, FBRSL1, SSNA1, GET4, SCRN2, DHRS13, STRA13, LRRC14, GATA6, SPPL2B, CLASRP, TK1, POLE4, TH, NRM, PRXL2B, NELFB,
LYL1, HMGB2, STRN4, ZNF358, PPP1R16A, PAFAH1B3, PABPN1, RABEP2, NR2F6, ASPSCR1, MZT2B, H1-10, SPSB4, RUVBL2, MSI1, PDE6B, KIF22, SF3A2, MIF, TSTD1, ZFTRAF1, MRPS26, RPS17, THOC6, TRIR
